Organism: Homo sapiens
Source: Enrichr library BioPlex 2017
Set type: proteins that physically interact with the named protein or belong to its complex
Resource: http://bioplex.hms.harvard.edu/

Genes (31):
ARMC8, MKLN1, POGLUT1, SLIT2, FSTL1, RANBP10, ZMYND19, RANBP9, WDR26, TUBB3, IL17RA, LDLR, EOGT, GID4, PCSK5, NAGLU, ARSK, RMND5B, ITGB5, POFUT4, RMND5A, MAEA, ATP12A, TXNDC16, GALNS,
TUBA4A, FBN2, ABHD17B, FRAS1, ZNF324, GID8

Gene list: PRG3
